# U2OS

Organism: Homo sapiens
Source: Harmonizome dataset CCLE Cell Line Gene Mutation Profiles
Set type: cell line
Association: gene-cell line associations by mutation of gene in cell line
Measurement: gene mutation by hybrid capture sequencing

Genes (86):
- RPS6KB1 (ribosomal protein S6 kinase B1)
- TRIM28 (tripartite motif containing 28)
- TSSK6 (testis specific serine kinase 6)
- EIF5A2 (eukaryotic translation initiation factor 5A2)
- BICRA (BRD4 interacting chromatin remodeling complex associated protein)
- MLLT6 (MLLT6, PHD finger containing)
- CHIC2 (cysteine rich hydrophobic domain 2)
- ADGRG4 (adhesion G protein-coupled receptor G4)
- ROBO2 (roundabout guidance receptor 2)
- PGR (progesterone receptor)
- LAMA1 (laminin subunit alpha 1)
- CREB3L2 (cAMP responsive element binding protein 3 like 2)
- EPHA5 (EPH receptor A5)
- TRIM42 (tripartite motif containing 42)
- RPS6KL1 (ribosomal protein S6 kinase like 1)
- NCOA3 (nuclear receptor coactivator 3)
- STK31 (serine/threonine kinase 31)
- ETV1 (ETS variant transcription factor 1)
- MAML3 (mastermind like transcriptional coactivator 3)
- GUCY2C (guanylate cyclase 2C)
- EDN1 (endothelin 1)
- CLTCL1 (clathrin heavy chain like 1)
- CDK11B (cyclin dependent kinase 11B)
- TPM3 (tropomyosin 3)
- ADAM28 (ADAM metallopeptidase domain 28)
- PAXIP1 (PAX interacting protein 1)
- CARD10 (caspase recruitment domain family member 10)
- EPHA6 (EPH receptor A6)
- FLI1 (Fli-1 proto-oncogene, ETS transcription factor)
- MAP4K4 (mitogen-activated protein kinase kinase kinase kinase 4)
- ALPK2 (alpha kinase 2)
- CASP7 (caspase 7)
- NUP210 (nucleoporin 210)
- LIFR (LIF receptor subunit alpha)
- MECOM (MDS1 and EVI1 complex locus)
- AKAP12 (A-kinase anchoring protein 12)
- NFIA (nuclear factor I A)
- CTNNB1 (catenin beta 1)
- MYLK (myosin light chain kinase)
- MYT1 (myelin transcription factor 1)
- DACH1 (dachshund family transcription factor 1)
- SMC2 (structural maintenance of chromosomes 2)
- TTN (titin)
- ROR1 (ROR family WNT receptor 1)
- NEK3 (NIMA related kinase 3)
- ARFGEF1 (ARF guanine nucleotide exchange factor 1)
- NPR2 (natriuretic peptide receptor 2)
- EHBP1 (EH domain binding protein 1)
- PIK3R4 (phosphoinositide-3-kinase regulatory subunit 4)
- HIF1A (hypoxia inducible factor 1 subunit alpha)
- SHH (sonic hedgehog signaling molecule)
- AAK1 (AP2 associated kinase 1)
- MTCL1 (microtubule crosslinking factor 1)
- TTBK1 (tau tubulin kinase 1)
- TCF21 (transcription factor 21)
- NSD3 (nuclear receptor binding SET domain protein 3)
- ILK (integrin linked kinase)
- NCAM1 (neural cell adhesion molecule 1)
- MAPKAPK3 (MAPK activated protein kinase 3)
- ITPR2 (inositol 1,4,5-trisphosphate receptor type 2)
- MYH11 (myosin heavy chain 11)
- MAP3K4 (mitogen-activated protein kinase kinase kinase 4)
- CEP43 (centrosomal protein 43)
- HNF1A (HNF1 homeobox A)
- SPTAN1 (spectrin alpha, non-erythrocytic 1)
- HORMAD1 (HORMA domain containing 1)
- FN1 (fibronectin 1)
- HSP90B1 (heat shock protein 90 beta family member 1)
- MCM3AP (minichromosome maintenance complex component 3 associated protein)
- TG (thyroglobulin)
- STK32C (serine/threonine kinase 32C)
- APBB1IP (amyloid beta precursor protein binding family B member 1 interacting protein)
- RAD51B (RAD51 paralog B)
- TSC2 (TSC complex subunit 2)
- PAX3 (paired box 3)
- TRPS1 (transcriptional repressor GATA binding 1)
- FMN2 (formin 2)
- PREX2 (phosphatidylinositol-3,4,5-trisphosphate dependent Rac exchange factor 2)
- VEGFC (vascular endothelial growth factor C)
- NFATC1 (nuclear factor of activated T cells 1)
- PDE4DIP (phosphodiesterase 4D interacting protein)
- GRIA3 (glutamate ionotropic receptor AMPA type subunit 3)
- NR1H2 (nuclear receptor subfamily 1 group H member 2)
- PIK3C2G (phosphatidylinositol-4-phosphate 3-kinase catalytic subunit type 2 gamma)
- MAP3K1 (mitogen-activated protein kinase kinase kinase 1)
- MAPKBP1 (mitogen-activated protein kinase binding protein 1)
